Nephritis, Tubulointerstitial
Homo sapiens, DisGeNET, all sources

UMLS: C0041349
Class: Disease or Syndrome

Score 0.3 or more (21):
UMOD, SLC12A3, CLCN5, CCL2, SLC4A1, ALB, ATP6V1B1, CRP, CYP2C9, CYP2D6, DCN, DHCR7, GLA, NGF, REN, CCL1, CCL7, SLC3A1, THBS1, SLC7A9, SLC16A12

Score 0.1 to 0.3 (18):
HLA-DRB1, MUC1, FAN1, FOXP3, BCS1L, CLCNKB, FOXC2, MT-TF, MMUT, ALMS1, SLC7A7, SLC30A9, IFT54, COQ2, CEP83, IFT122, BTNL2, PDSS2

Score below 0.1, mostly text-mined (53):
IGAN1, ACE, APOA1, CCN2, IL10, TGFB1, AGT, ANGPT1, B2M, BRAF, CD68, CCR5, EDN3, EGR1, F10, FABP1, FGF2, FLI1, FLII, GZMB, HLA-DQA1, IGSF3, HSPG2, IGHA1, IGHG3,
IL2, IL4, IL6, IL18, MPO, MYC, NOS1, NOS2, CCN3, PDCD1, SERPINB9, SDC1, SDC2, HNF1B, TCF7L2, TM7SF2, TNF, TRPC6, APOL1, PLA2R1, TINAG, IRAK4, DNAJB11, TTC21B, CNDP1,
RBM45, MIR25, LINC-ROR
